Organism: Homo sapiens
Source: Harmonizome dataset PFOCR Pathway Figure Associations 2024
Set type: pathway
Association: protein-pathway associations extracted from figures in published literature
Measurement: association by literature curation

Genes (8):
- BAX (BCL2 associated X, apoptosis regulator)
- CDK4 (cyclin dependent kinase 4)
- JAK2 (Janus kinase 2)
- MMP2 (matrix metallopeptidase 2)
- SELE (selectin E)
- SMAD4 (SMAD family member 4)
- STAT3 (signal transducer and activator of transcription 3)
- TF (transferrin)

Set: PMC10519534__F8
DZP active constituents on myopia through the “AGE-RAGE diabetic complication signaling” pathway (Pathway Figure Optical Character Recognition, )
Study: PMC10519534
Link: https://pfocr.wikipathways.org/figures/PMC10519534__F8.html
